Organism: Danio rerio
Source: Gene Ontology annotations
Aspect: biological process
Evidence codes: ISS sequence or structural similarity

Genes annotated directly (1):
- slc39a14 (solute carrier family 39 member 14): involved in, ISS

Further genes annotated to more specific terms (59):
- alms1 (ALMS1 centrosome and basal body associated protein)
- atp1a3a (ATPase Na+/K+ transporting subunit alpha 3a)
- atp1b2a (ATPase Na+/K+ transporting subunit beta 2a)
- ca2 (carbonic anhydrase 2)
- cacna1da (calcium voltage-gated channel subunit alpha1 Da)
- cacna1fb (calcium voltage-gated channel subunit alpha1 Fb)
- cacna1hb (calcium voltage-gated channel subunit alpha1 Hb)
- kcnh3 (potassium voltage-gated channel subfamily H member 3)
- kcnj10a (potassium inwardly rectifying channel subfamily J member 10a)
- kcnj10b (potassium inwardly rectifying channel subfamily J member 10b)
- kcnj12a (potassium inwardly rectifying channel subfamily J member 12a)
- kcnj12b (potassium inwardly rectifying channel subfamily J member 12b)
- kcnj15 (potassium inwardly rectifying channel subfamily J member 15)
- kcnj16a (potassium inwardly rectifying channel subfamily J member 16a)
- kcnj19a (potassium inwardly rectifying channel subfamily J member 19a)
- kcnj19b (potassium inwardly rectifying channel subfamily J member 19b)
- kcnj1a.1 (potassium inwardly rectifying channel subfamily J member 1a, tandem duplicate 1)
- kcnj1a.2 (potassium inwardly rectifying channel subfamily J member 1a, tandem duplicate 2)
- kcnj1a.3 (potassium inwardly rectifying channel subfamily J member 1a, tandem duplicate 3)
- kcnj1a.4 (potassium inwardly rectifying channel subfamily J member 1a, tandem duplicate 4)
- kcnj1a.6 (potassium inwardly rectifying channel subfamily J member 1a, tandem duplicate 6)
- kcnj3b (potassium inwardly rectifying channel subfamily J member 3b)
- kcnj5 (potassium inwardly rectifying channel subfamily J member 5)
- kcnj9 (potassium inwardly rectifying channel subfamily J member 9)
- kcnk9 (potassium two pore domain channel subfamily K member 9)
- lrrc8ab (leucine rich repeat containing 8 VRAC subunit Ab)
- lrrc8c (leucine rich repeat containing 8 VRAC subunit C)
- nalf2 (NALCN channel auxiliary factor 2)
- shoc2 (SHOC2 leucine rich repeat scaffold protein)
- si:ch211-283g2.1 (si:ch211-283g2.1)
- si:dkey-202g17.3 (si:dkey-202g17.3)
- si:zfos-323e3.4 (si:zfos-323e3.4)
- slc15a2 (solute carrier family 15 member 2)
- slc15a4 (solute carrier family 15 member 4)
- slc1a2b (solute carrier family 1 member 2b)
- slc2a11a (solute carrier family 2 member 11a)
- slc2a11b (solute carrier family 2 member 11b)
- slc2a12 (solute carrier family 2 member 12)
- slc2a15a (solute carrier family 2 member 15a)
- slc2a1b (solute carrier family 2 member 1b)
- slc2a1c (solute carrier family 2 member 1c)
- slc2a3a (solute carrier family 2 member 3a)
- slc2a3b (solute carrier family 2 member 3b)
- slc2a5 (solute carrier family 2 member 5)
- slc2a9l1 (solute carrier family 2 member 9, like 1)
- slc38a2 (solute carrier family 38 member 2)
- slc39a1 (solute carrier family 39 member 1)
- slc39a10 (solute carrier family 39 member 10)
- slc39a5 (solute carrier family 39 member 5)
- slc39a6 (solute carrier family 39 member 6)
- slc39a8 (solute carrier family 39 member 8)
- slc3a2a (solute carrier family 3 member 2a)
- slc60a2b (solute carrier family 60 member 2b)
- slc6a14 (solute carrier family 6 member 14)
- slc7a11 (solute carrier family 7 member 11)
- slc7a1a (solute carrier family 7 member 1a)
- slc7a2 (solute carrier family 7 member 2)
- trpv4 (transient receptor potential cation channel, subfamily V, member 4)
- trpv6 (transient receptor potential cation channel, subfamily V, member 6)

GO term: import across plasma membrane
The directed movement of some substance from outside of a cell, across the plasma membrane and into the cytosol.
Identifier: GO:0098739
Parent terms: is a transmembrane transport; is a import into cell
Child terms with annotated genes: amino acid import across plasma membrane (9); carbohydrate import across plasma membrane (12); inorganic ion import across plasma membrane (33); oligopeptide import across plasma membrane (2); cyclic-GMP-AMP transmembrane import across plasma membrane (4)
